Organism: Danio rerio
Source: FishEnrichr library GO Biological Process GeneRIF Predicted zscore
Set type: genes predicted for the term from their co-expression with genes already linked to it

Genes (70):
tfr2, nipblb, orai1b, ccnd1, tjp2b, f10, cdt1, her7, cntn1b, slc16a7, cxcr4a, shbg, cxadr, gna11a, dkc1, vox, elovl2, cyp26a1, atp1a1a.1, cat, met, macf1a, asb11, ddx39ab, bptf,
sox19a, slc16a1b, tcf3a, kif5ba, cry4, wt1a, dio2, epha4b, plxnb2a.1, gdf3, elavl1a, vrtn, tbx16, aldh1l1, plrg1, pou5f3, brd2a, ccne1, sdc2, apela, sptan1, rac1a, foxh1, vgll4l, ret,
galnt3, agt, leg1.1, ippk, leg1.2, atp2b1a, pip5k1aa, stm, pi4kaa, mych, etv4, dvl2, sox3, zbtb4, tfa, slco1d1, il6st, dio1, ppargc1a, znf574

Set: negative regulation of peptidyl-serine phosphorylation (GO:0033137)
